# adult kidney

Organism: Homo sapiens
Source: Enrichr library Tissue Protein Expression from Human Proteome Map
Set type: proteins with high abundance in a cell line or tissue by mass spectrometry
Resource: http://www.humanproteomemap.org/index.php

Genes (301):
ABCD4, ABHD6, ACMSD, ACSM1, ACSM4, ACVRL1, ADAMTS14, ADHFE1, ADM, ALKBH6, ALPK1, AMD1, AP3S2, AQP10, ARID5A, ARMCX4, ARMH1, ASB6, ASB9, ATF4, ATOSA, ATP13A3, ATP6V0D2, ATP6V1G3, BAIAP2L2,
BARHL1, BARX1, BEGAIN, BMAL2, BMP8A, BMP8B, BSND, C11orf71, C1GALT1C1, C2CD3, C3orf70, C8orf48, CCDC110, CCL24, CDH6, CDRT15P3, CFAP95, CHAF1B, CHST9, CLDN2, CLDN8, CLEC18A, CLEC18B, CLEC18C, CLTRN,
CNR2, COL19A1, CSMD3, CXCL14, CYB5D2, CYLC1, CYP21A2, CYP24A1, CYP2J2, CYP8B1, DDO, DEPDC1B, DESI2, DIO1, DNAAF1, DNALI1, DTX1, DVL1, EEPD1, ELK3, ELOA3BP, ELOA3DP, ELOA3P, EPOR, EVI2A,
EXD3, FAM111B, FAM20C, FAT3, FGF1, FGGY, FMO3, FMO4, FSTL4, FXYD2, GABRA2, GAL3ST1, GALNT11, GALNT8, GARRE1, GBA3, GGTLC1, GK5, GLYATL2, GLYCTK, GPR22, GPR63, GPRC5A, GPRC5C, GRB14,
GUCY2C, GUF1, HDC, HELLS, HIPK4, HSD17B14, HTRA3, IHH, IL17RC, INHBE, INSM2, INVS, ITGB6, IYD, JRKL, KCNJ15, KCP, KCTD11, KCTD17, KCTD19, KIF24, KL, KLHDC7A, KLHL9, KLK7,
KRABD1, KRTAP3-1, KRTAP3-3, KRTAP4-4, KRTAP9-1, KRTAP9-2, KRTAP9-3, KRTAP9-4, KRTAP9-7, KRTAP9-8, KRTAP9-9, LAYN, LINC03124, LMX1B, LOC100506422, LOC642643, LRP10, LYPD5, LYRM1, MAP9, MMP20, MRPL33, MT1B, NDN, NDST3,
NDUFAF8, NEU4, NGEF, NHLRC3, NLGN1, NLRP5, NPHS1, NPHS2, NPTX2, NR4A1, NT5DC4, ONECUT2, OR51E2, OXNAD1, PARD6A, PARD6B, PCDH19, PCDH20, PCDH8, PCDHA13, PCDHA7, PCDHB11, PCDHB12, PCDHB13, PCDHB14,
PCDHB15, PCDHB3, PCDHB4, PCDHB5, PCDHB6, PCDHB7, PCDHB8, PCGF3, PDE9A, PDF, PDYN, PDZK1IP1, PEX11G, PGBD4, PHYH, PKD1L1, PLAGL1, PLCXD1, PPARD, PPP1R26, PPP2R3A, PPP2R3B, PRKAG3, PRSS27, PSMC3IP,
PTCD2, R3HDML, REN, REV3L, RFFL, RFLNA, RGL3, RIMKLB, RNF212, ROBO2, RTL9, RUNDC3A, S1PR3, SAMD15, SFMBT1, SFMBT2, SHH, SLC11A2, SLC12A8, SLC13A2, SLC17A1, SLC17A3, SLC1A1, SLC22A12, SLC22A13,
SLC22A4, SLC22A5, SLC25A16, SLC25A29, SLC26A1, SLC28A1, SLC2A2, SLC34A2, SLC34A3, SLC35G2, SLC47A1, SLC47A2, SLC5A4, SLC5A8, SLC5A9, SLC7A13, SMPDL3B, SNCAIP, SOWAHB, SPATA18, SPATA31D1, SPATC1, SPATC1L, SRRM5, STK31,
SYTL5, TBKBP1, TCEANC2, TCF21, TCTN2, TDG, TENT5B, TESK1, TFB2M, TM4SF18, TMEM135, TMEM202, TMEM72, TMEM98, TNFSF12-TNFSF13, TNFSF13, TNNI3, TNR, TPH2, TREH, TRIM42, TRIM44, TRIM60, TRIM71, TRIM9,
TRIML1, TRPM3, TRPM8, TTC29, TTC36, TULP1, UGT3A2, UNC5CL, VEGFA, VPS13B, WDR62, ZBTB48, ZNF10, ZNF285, ZNF33B, ZNF517, ZNF567, ZNF658, ZNF664-FAM101A, ZNF81, ZNF850, ZNG1F, ZNRF4, ZPBP2, ZSCAN5A,
ZSCAN5B
